Disease: variant ABeta2M amyloidosis
Species: Homo sapiens
Database: GenCC gene-disease validity submissions
Identifier: MONDO:0017810

Genes (1):
- B2M (beta-2-microglobulin): supportive (autosomal dominant, Orphanet) PMID:22693999; strong (autosomal dominant, PanelApp Australia) PMID:4186801 PMID:6165007
